Organism: Homo sapiens
Source: Gene Ontology annotations
Aspect: biological process
Evidence codes: IBA biological aspect of ancestor; IDA direct assay; IEA electronic annotation; IGI genetic interaction; IMP mutant phenotype; ISS sequence or structural similarity; NAS non-traceable author statement; TAS traceable author statement

Genes annotated directly (42):
- ACE (angiotensin I converting enzyme): involved in, ISS; IEA; ISS PMID:11303049
- ACSM3 (acyl-CoA synthetase medium chain family member 3): involved in, NAS PMID:7907320; TAS PMID:7907320
- ACVRL1 (activin A receptor like type 1): involved in, IMP PMID:14684682
- AGT (angiotensinogen): involved in, IGI with REN PMID:17416596
- AGTR1 (angiotensin II receptor type 1): involved in, IBA
- AGTR2 (angiotensin II receptor type 2): involved in, TAS PMID:7477266; IEA
- AGTRAP (angiotensin II receptor associated protein): involved in, IBA
- ATP2B1 (ATPase plasma membrane Ca2+ transporting 1): involved in, ISS; IEA
- BRS3 (bombesin receptor subtype 3): involved in, TAS PMID:9367152
- CALCA (calcitonin related polypeptide alpha): involved in, NAS PMID:1318039
- CHGA (chromogranin A): involved in, TAS PMID:8406464
- COL1A2 (collagen type I alpha 2 chain): involved in, IMP PMID:17334644
- CORIN (corin, serine peptidase): involved in, IEA; ISS
- CYP11B1 (cytochrome P450 family 11 subfamily B member 1): involved in, IMP PMID:2022736
- CYP4F2 (cytochrome P450 family 4 subfamily F member 2): involved in, IMP PMID:18391101
- DLL1 (delta like canonical Notch ligand 1): involved in, ISS; IEA
- DRD5 (dopamine receptor D5): involved in, IDA PMID:16352863
- ERAP1 (endoplasmic reticulum aminopeptidase 1): involved in, NAS PMID:11056387; TAS PMID:15691326; IEA
- ERAP2 (endoplasmic reticulum aminopeptidase 2): involved in, TAS PMID:12799365; IEA
- GCGR (glucagon receptor): involved in, TAS PMID:8563746
- GCH1 (GTP cyclohydrolase 1): involved in, IMP PMID:17717598; IEA
- GNB3 (G protein subunit beta 3): involved in, TAS PMID:9425898
- LNPEP (leucyl and cystinyl aminopeptidase): involved in, IBA
- LRP5 (LDL receptor related protein 5): involved in, IMP PMID:18721193
- NOS3 (nitric oxide synthase 3): involved in, NAS PMID:7504210
- NOX1 (NADPH oxidase 1): involved in, TAS PMID:18347018
- NPPA (natriuretic peptide A): involved in, IDA PMID:6230082; IDA PMID:6547996; IEA
- NPPB (natriuretic peptide B): involved in, NAS PMID:12727915
- NPR1 (natriuretic peptide receptor 1): involved in, NAS PMID:12727915; IDA PMID:1672777; IEA
- NPR2 (natriuretic peptide receptor 2): involved in, TAS PMID:10082481; IEA
- P2RX4 (purinergic receptor P2X 4): involved in, IMP PMID:11606481; IMP PMID:15130891
- PPARG (peroxisome proliferator activated receptor gamma): involved in, IMP PMID:10622252
- REN (renin): involved in, TAS PMID:7584914; IEA
- RENBP (renin binding protein): involved in, TAS PMID:9285790
- SCNN1A (sodium channel epithelial 1 subunit alpha): involved in, NAS PMID:24419567
- SCNN1B (sodium channel epithelial 1 subunit beta): involved in, NAS PMID:24419567
- SCNN1D (sodium channel epithelial 1 subunit delta): involved in, NAS PMID:24419567
- SCNN1G (sodium channel epithelial 1 subunit gamma): involved in, NAS PMID:24419567
- SGK1 (serum/glucocorticoid regulated kinase 1): involved in, TAS PMID:16460280
- UTS2 (urotensin 2): involved in, TAS PMID:10499587; IEA; IBA
- UTS2B (urotensin 2B): involved in, IEA; IBA
- UTS2R (urotensin 2 receptor): involved in, NAS PMID:10499587; IEA

Genes annotated directly: involved in, ISS (9):
- EMILIN2 (elastin microfibril interfacer 2)
- SOD1 (superoxide dismutase 1)
- RAMP2 (receptor activity modifying protein 2)
- NPR3 (natriuretic peptide receptor 3)
- POMC (proopiomelanocortin)
- PTGS1 (prostaglandin-endoperoxide synthase 1)
- SOD2 (superoxide dismutase 2)
- PTGS2 (prostaglandin-endoperoxide synthase 2)
- MYH6 (myosin heavy chain 6)

Genes annotated directly: involved in, IEA (18):
KCNQ1 LEP GNA12 EDNRB P2RX1 EDNRA AVPR1A AVPR1B GNA13 TACR1 MC3R EDN1 EMILIN1 ADRA1A GNA11 WNK1 WNK4 TAC1

Complexes and other annotated entities (4):
- EMILIN1 (elastin microfibril interfacer 1)
- Amiloride-sensitive sodium channel complex, delta-beta-gamma: involved in, NAS PMID:24419567
- Amiloride-sensitive sodium channel complex, delta-alpha-beta-gamma: involved in, NAS PMID:24419567
- Amiloride-sensitive sodium channel complex, alpha-beta-gamma: involved in, NAS PMID:24419567

Further genes annotated to more specific terms (90):
ABAT ACE2 ADAMTS16 ADIPOQ ADM ADM2 ADM5 ADORA1 ADRA2B ADRB1 ADRB2 ADRB3 ANPEP APLN ATP6AP2 AVP AVPR2 BDKRB1 BMPR2 CARTPT CMA1 CPA3 CTSG CTSZ CYBA
CYP11B2 DDAH1 DRD2 DRD3 ECE1 EDN2 EDN3 ENG ENPEP F2R F2RL1 FFAR3 GJA5 GLP1R GPR37L1 GSK3A HSD11B2 ID2 KCNK3 KL KLK1 KLK2 KLK3 MIR17 MIR199A1
MIR27B MME MRGPRD NMU NOS1 NOS2 NPFF NPY NR2F2 NTSR1 OR51E2 OXT PCSK5 PDE1C PIEZO2 PLCB3 POSTN PPARA PRCP PREP PTPN1 QRFP RARRES2 RASL10B RNLS
SCPEP1 SERPINF2 SLC2A5 SMAD3 SNX5 SPX TAC3 TAC4 TACR3 TBXA2R TNF TNNI3 TPM1 UCN VEGFC

GO term: regulation of blood pressure
Any process that modulates the force with which blood travels through the circulatory system. The process is controlled by a balance of processes that increase pressure and decrease pressure.
Identifier: GO:0008217
Synonyms: blood pressure regulation
Parent terms: is a regulation of biological quality; part of blood circulation
Child terms with annotated genes: regulation of systemic arterial blood pressure (79); regulation of lung blood pressure (4); negative regulation of blood pressure (38); positive regulation of blood pressure (30)
